Organism: Homo sapiens
Source: Enrichr library Rummagene kinases
Set type: gene sets mined from supplementary tables of open-access papers
Resource: https://rummagene.com/

Genes (164):
ADAMTS16 AHR AIFM2 AMPH ANKRD1 ANLN ANXA2 ANXA2P2 ANXA3 APOBEC3B APOBEC3D APOBEC3F APOBEC3G APOBEC3H APOE ARHGEF40 ARHGEF5 ATP1B1 BIK BMPR2 BOK BST2 C1QTNF1 C1RL CACNA2D1
CAV1 CCN1 CCN2 CD44 CDC42BPG CDKN2A CDKN2B CHRNB1 CLIP3 CNTNAP2 COL1A1 COL4A1 COL4A4 COL5A1 COL6A2 COL7A1 CR2 CRABP2 CSDC2 CSRNP1 CXCL12 CYP1B1 CYP2S1 DCAF10 DLG4
DMBX1 DNAJC22 DPP7 DTX3L EDIL3 EFNB2 EGFR ENO2 EPCAM F2RL1 FBLN5 FLNC FN1 FOSL2 FOXQ1 FXYD5 G0S2 GAD1 GBGT1 GFRA3 GPR50 GPRC5A GRB7 HIPK2 HLA-DQB1
HLA-DQB2 HOXD10 HOXD11 IER3 IFIT1 IFIT1B IFIT2 IFIT3 IFITM1 IFITM3 IGF2BP3 IL6R INA IRS1 ITGA3 ITGA7 ITGAV ITPKB KDF1 KLC3 KLHL14 KMT2E LAMB3 LAMC2 LBH
LDLRAD4 LGALS1 LGALS8 LMO7 LRRN1 LYPD1 MDFIC MEIS3 MEIS3P1 MEIS3P2 MRC2 MSC MYOF NDOR1 NEFM NMI NPNT NPY NXPH4 OLFM2 OSMR PALM3 PARP12 PARP14 PLAAT3
PLEK2 PMEPA1 PPP1R13L PTGER2 PTPRD QPCT RBM47 RBP7 RIGI RUNX1 SCIN SEMA3C SERPINE2 SFN SH2D4A SHISA2 SHISA4 SKIL SLC2A14 SLC2A3 SMAD7 SPACA6 SPAG6 STAT1 SYT11
TESK1 TFPI2 TGFB1 TMEM200C TNFRSF12A TRIM56 TUFT1 UAP1L1 UPP1 VGLL3 WFDC2 ZDHHC21 ZNF503 ZNF532

Gene list: PMC4872074-supp Gkv1530 nar-03272-v-2015-File014.xlsx-All Upregulated Genes HEK E7-gene Name EPHA3
Study: PMC4872074
